Organism: Homo sapiens
Source: MSigDB 2026.2.Hs, GO biological process

Members (7):
- ADCY10 (adenylate cyclase 10)
- ADRB3 (adrenoceptor beta 3)
- BIN1 (bridging integrator 1)
- MIR30E (microRNA 30e)
- PIK3CG (phosphatidylinositol-4,5-bisphosphate 3-kinase catalytic subunit gamma)
- SRI (sorcin)
- ZC3H12A (zinc finger CCCH-type containing 12A)

Set: GOBP_NEGATIVE_REGULATION_OF_CARDIAC_MUSCLE_CONTRACTION
negative regulation of cardiac muscle contraction
Exact source: GO:0055118
